Term: ICD10:E708
Species: Homo sapiens
Database: DISEASES (Jensen lab), knowledge channel; confidence from 1 to 5

Genes annotated directly (1):
- HAL (histidine ammonia-lyase): confidence 5, MedlinePlus
